Phenotype: abnormal spore germination
Species: Schizosaccharomyces pombe
Database: PomBase single-locus phenotype annotations
Description: A cellular process phenotype in which spore germination is abnormal.
Identifier: FYPO:0000305
Parent terms: is a abnormal cellular process; is a developmental process phenotype
Child terms with annotated genes: decreased rate of spore germination (9)

Genes whose perturbation gives this phenotype (1):
- pkd2 (plasma membrane TRP-like calcium ion channel Pkd2): pkd2+ (wild_type, Knockdown, microscopy) PMID:31116668

Further genes annotated to more specific terms (9):
- cyr1 (adenylate cyclase)
- git1 (C2 domain protein Git1)
- git3 (G-protein-coupled receptor Git3)
- gpa2 (heterotrimeric G protein alpha-2 subunit Gpa2)
- hht1 (histone H3 h3.1)
- hht2 (histone H3 h3.2)
- ntp1 (alpha,alpha-trehalase Ntp1)
- pka1 (cAMP-dependent protein kinase catalytic subunit Pka1)
- sec31 (COPII-coated vesicle-associated protein Sec31)
